Organism: Homo sapiens
Source: Enrichr library Rare Diseases AutoRIF Gene Lists
Set type: genes associated with a disease
Resource: https://amp.pharm.mssm.edu/geneshot/

Genes (41):
- ADRB2 (adrenoceptor beta 2)
- ALOX5AP (arachidonate 5-lipoxygenase activating protein)
- AP4S1 (adaptor related protein complex 4 subunit sigma 1)
- APP (amyloid beta precursor protein)
- ARX (aristaless related homeobox)
- ASL (argininosuccinate lyase)
- BAD (BCL2 associated agonist of cell death)
- C2 (complement C2)
- C5 (complement C5)
- C6 (complement C6)
- C7 (complement C7)
- CBL (Cbl proto-oncogene)
- COL1A2 (collagen type I alpha 2 chain)
- CPO (carboxypeptidase O)
- CPQ (carboxypeptidase Q)
- GCG (glucagon)
- IL10 (interleukin 10)
- IL4 (interleukin 4)
- IL6 (interleukin 6)
- INHA (inhibin subunit alpha)
- ITCH (itchy E3 ubiquitin protein ligase)
- KY (kyphoscoliosis peptidase)
- LHB (luteinizing hormone subunit beta)
- MOS (MOS proto-oncogene, serine/threonine kinase)
- NMS (neuromedin S)
- NSF (N-ethylmaleimide sensitive factor, vesicle fusing ATPase)
- OMD (osteomodulin)
- PALM (paralemmin)
- PIP (prolactin induced protein)
- PROCR (protein C receptor)
- PTEN (phosphatase and tensin homolog)
- RHO (rhodopsin)
- SPARC (secreted protein acidic and cysteine rich)
- STAM (signal transducing adaptor molecule)
- STRADA (STE20 related adaptor alpha)
- SV2A (synaptic vesicle glycoprotein 2A)
- SV2B (synaptic vesicle glycoprotein 2B)
- TBP (TATA-box binding protein)
- TGFB1 (transforming growth factor beta 1)
- TUB (TUB bipartite transcription factor)
- VWF (von Willebrand factor)

Set: Cerebral palsy spastic quadriplegic
